centromeric DNA binding
Nakaseomyces glabratus CBS 138, Gene Ontology annotations

Binding to a centromere, a region of chromosome where the spindle fibers attach during mitosis and meiosis.

Identifier: GO:0019237
Synonyms: centromere binding
Parent terms: is a sequence-specific double-stranded DNA binding
Aspect: molecular function
Evidence codes: IDA direct assay; IGI genetic interaction; ISS sequence or structural similarity

Genes annotated directly (5):
- CBF1 (Cbf1p): enables, IDA PMID:11438645
- CBF3D: enables, IGI with SGD:S000004778 PMID:10398347; ISS PMID:10398347
- CEP3 (Cep3p): enables, IDA PMID:15470243
- CTF13 (Ctf13p): enables, IDA PMID:15470243
- NDC10: enables, IDA PMID:15470243
